Organism: Homo sapiens
Source: Enrichr library HuBMAP ASCT plus B augmented w RNAseq Coexpression
Set type: marker genes of a cell type
Resource: https://hubmapconsortium.github.io/ccf-asct-reporter/

Genes (107):
ADGRG3, AIF1, APOBR, ARHGAP25, ARHGAP9, BIN2, BTK, C11orf21, C19orf38, C1orf162, CD244, CD300A, CD300LF, CD33, CD34, CD37, CD52, CD53, CD69, CD79B, CEACAM4, CEBPE, CFP, CLC, CLEC12A,
CSF2RB, CSF3R, CST7, CTNNBL1, CTSW, CYTH4, DOK2, DPEP2, FCER1A, FCER1G, FERMT3, GAB3, GAPT, GATA1, GATA2, GMFG, GP9, GPSM3, GRAP2, HBD, HCLS1, HCST, HDC, ICAM2, ICAM3,
IKZF1, IL18RAP, IL1B, IL2RG, LAPTM5, LCP2, LILRA1, LST1, LYL1, MCEMP1, MPO, MS4A3, MYO1F, MYO1G, NCF4, NFE2, NKG7, P2RX1, P2RY8, PADI4, PARVG, PIK3R6, PLEK, PRAM1, PRF1,
PRSS57, PTPN7, PTPRCAP, RAB44, RASAL3, RASGRP2, RASGRP4, RETN, RGS18, RNASE2, RNASE3, S1PR4, SAMSN1, SASH3, SELL, SELPLG, SIGLEC17P, SNX20, SPI1, SPINK2, SPN, SPNS3, STAP1, TESPA1, TIPE2,
TMC8, TREML2, TRGC1, TRGC2, TSPAN32, TYROBP, WAS

Gene set: Me(M)P (id:402)
